Organism: Schizosaccharomyces pombe
Source: PomBase single-locus phenotype annotations

Genes whose perturbation gives this phenotype (2):
- cir2 (electron transfer flavoprotein-ubiquinone oxidoreductase): cir2delta (deletion, reporter gene assay) PMID:33400299
- sdh1 (succinate dehydrogenase Sdh1): sdh1delta (deletion, reporter gene assay) PMID:33400299

Phenotype: normal transcription from STREP promoter
A cellular process phenotype observed in the vegetative growth phase of the life cycle in which transcription from a promoter that contains one or more STREP motifs is normal (i.e. indistinguishable from wild type) in extent, timing, start or termination site, etc.
Identifier: FYPO:0007614
Synonyms: normal transcription from STREP promoter during vegetative growth
Parent terms: is a normal transcription during vegetative growth
